Organism: Mus musculus
Source: miEAA, miRTarBase mature

microRNAs (1):
- mmu-miR-409-3p

microRNA set: Zfp750
